Disease: Perrault syndrome
Species: Xenopus tropicalis
Database: Alliance of Genome Resources disease annotations
Description: A syndrome that is characterized by sensorineural hearing loss and ovarian failure.
Identifier: DOID:0050857
Parent terms: is a autosomal recessive disease; is a gonadal dysgenesis; is a syndrome; is a Deafness
Child terms with annotated genes: Perrault syndrome 7 (1); Perrault syndrome 2 (2); Perrault syndrome 6 (1)
Evidence codes: IEA electronic annotation

Associated genes (6):
- lars2 (leucyl-tRNA synthetase 2): implicated via orthology, IEA based on LARS2 (Hsa), NAM2 (Sce), lars-2 (Cel)
- hars1 (histidyl-tRNA synthetase 1): implicated via orthology, IEA based on hars-1 (Cel)
- twnk (twinkle mtDNA helicase): implicated via orthology, IEA based on TWNK (Hsa)
- hsd17b4 (hydroxysteroid (17-beta) dehydrogenase 4): implicated via orthology, IEA based on HSD17B4 (Hsa)
- hars2 (histidyl-tRNA synthetase 2): implicated via orthology, IEA based on hars-1 (Cel)
- clpp (caseinolytic mitochondrial matrix peptidase proteolytic subunit): implicated via orthology, IEA based on CLPP (Hsa), Clpp (Mmu)

Further genes annotated to more specific terms (2):
dap3, eral1
